Relations of Homo sapiens SHLD2 in curated interaction databases, through Pathway Commons

SHLD2 interacts with BABAM1 (BioGRID) [PMID 30154076]; BACH1 (BioGRID) [PMID 30154076]; BLM (IntAct) [PMID 29789392]; BRCA2 (BioGRID) [PMID 27433848]; CCT6A (BioGRID) [PMID 30154076]; CCT7 (BioGRID) [PMID 30154076]; CDC45 (BioGRID) [PMID 30154076]; CDC7 (BioGRID) [PMID 30154076]; CDK3 (BioGRID) [PMID 30154076]; CETN2 (BioGRID) [PMID 30154076]; CHD1L (BioGRID) [PMID 30154076]; CHD2 (BioGRID) [PMID 30154076]; COPS4 (BioGRID) [PMID 30154076]; COPS6 (BioGRID) [PMID 30154076]; CUL3 (BioGRID) [PMID 30154076]; CUL4B (BioGRID) [PMID 30154076]; CUL5 (BioGRID) [PMID 30154076]; DDB1 (BioGRID) [PMID 30154076]; DEFA5 (IntAct/BioGRID) [PMID 28514442, 33961781]; EIF3CL (BioGRID) [PMID 30022168]; ERCC4 (BioGRID) [PMID 30154076]; FAM50A (BioGRID) [PMID 30022168]; FANCD2 (BioGRID) [PMID 30154076]; GTF2H3 (BioGRID) [PMID 30154076]; GTF2H4 (BioGRID) [PMID 30154076].
SHLD2 interacts with H2BC5 (IntAct/BioGRID) [PMID 30021884]; HNRNPA1 (BioGRID) [PMID 25324306]; HNRNPH1 (BioGRID) [PMID 26760575]; LIG1 (BioGRID) [PMID 30154076]; MAD2L2 (IntAct/BioGRID) [PMID 29656893, 29789392, 30022168, 30154076, 30254264, 32332881]; MCM10 (BioGRID) [PMID 30154076]; PARN (BioGRID) [PMID 30154076]; PARP2 (BioGRID) [PMID 30154076]; POLG (BioGRID) [PMID 30154076]; QARS1 (BioGRID) [PMID 30154076]; RECQL (BioGRID) [PMID 30154076]; RIF1 (IntAct) [PMID 29789392]; SHLD1 (IntAct/BioGRID) [PMID 29656893, 30022168, 30254264]; SHLD3 (IntAct) [PMID 29656893]; TONSL (BioGRID) [PMID 30154076]; TOP3A (IntAct) [PMID 29789392]; TP53 (BioGRID) [PMID 32807901]; TP53BP1 (IntAct) [PMID 29789392]; TRIM25 (BioGRID) [PMID 29117863, 30154076]; TRIP12 (BioGRID) [PMID 30154076]; WRN (BioGRID) [PMID 30154076]; XRCC5 (IntAct) [PMID 29789392]; XRCC6 (IntAct) [PMID 29789392].
SHLD2 is in a complex with MAD2L2 (IntAct/CORUM) [PMID 14681455, 29656893, 30022168]; SHLD1 (IntAct/CORUM) [PMID 14681455, 29656893, 30022168]; SHLD3 (IntAct/CORUM) [PMID 14681455, 29656893, 30022168].